# fumarylacetoacetase activity

Organism: Arabidopsis thaliana
Source: Gene Ontology annotations
Aspect: molecular function
Evidence codes: IBA biological aspect of ancestor; IDA direct assay; IEA electronic annotation

Catalysis of the reaction: 4-fumarylacetoacetate + H2O = acetoacetate + fumarate + H+.

Genes annotated directly (1):
- AT1G12050 (fumarylacetoacetase): enables, IDA PMID:22980205; IEA; IBA

Identifier: GO:0004334
Parent terms: is a hydrolase activity, acting on carbon-carbon bonds, in ketonic substances
